# Cox10

Organism: Mus musculus
Source: miEAA, miRTarBase mature

microRNAs (2):
- mmu-miR-345-5p
- mmu-miR-129-5p
